glutaric acidemia I
Danio rerio, Alliance of Genome Resources disease annotations

An organic acidemia characterized by impaired lysine, hydroxylysine, and tryptophan metabolism, increased urinary excretion of glutaric acid, and accumulation of 3-hydroxyglutaric and glutaric acid, resulting in striatal injury and a severe dystonic dyskinetic movement disorder that has material basis in homozygous or compound heterozygous mutation in the GCDH gene on chromosome 19p13.

Identifier: DOID:0111254
Synonyms: GA1; GA I; glutaric academia type 1; glutaric acidemia 1; glutaric acidemia type 1; Glutaric Acidemia Type I
Parent terms: is a autosomal recessive disease; is a organic acidemia; is a Metabolic Brain Diseases; is a Glutaric Aciduria
Evidence codes: IEA electronic annotation

Associated genes (2):
- gcdhb (glutaryl-CoA dehydrogenase b): implicated via orthology, IEA based on GCDH (Hsa), Gcdh (Mmu)
- gcdha (glutaryl-CoA dehydrogenase a): implicated via orthology, IEA based on GCDH (Hsa), Gcdh (Mmu)
